Organism: Homo sapiens
Source: UniBind robust binding sites (part 6 of 6)
Method: ChIP-seq peaks with a well-placed motif match, within 1000 bases of a transcription start site; from most of the collection's experiments

Genes with a site, most supported first, continued:
PSMB5, CEBPE, PABPN1, THTPA, REC8, MDP1, ENSG00000260669, STXBP6, NOVA1, NOVA1-DT, PRKD1, ENSG00000287142, NPAS3, EAPP, RPL23AP8, NKX2-1, ENSG00000253563, ENSG00000257520, GEMIN2, MIS18BP1, LINC02303, LRR1, RPS29, KLHDC1, SAV1,
ENSG00000289866, TXNDC16, GPR137C, ERO1A, LOC124903317, CDKN3, CNIH1, DLGAP5, PSMA3, TOMM20L, ENSG00000258658, TIMM9, KIAA0586, SIX4, PRKCH, SGPP1, CHURC1-FNTB, CHURC1, ENSG00000276116, PLEKHH1, RAD51B, SLC39A9, ERH, AL133445.3, SUSD6,
COX16, RNU2-51P, ENSG00000258689, AC004817.3, SIPA1L1, ENSG00000239544, ENSG00000252839, ACOT2, MIDEAS, MIR4505, MIDEAS-AS1, AC005519.1, YLPM1, RPS6KL1, NEK9, AL049780.2, TMED10, AL691403.2, FLVCR2, FLVCR2-AS1, LINC01629, ENSG00000289347, AC007375.3, ISM2, ALKBH1,
SLIRP, ENSG00000284959, AL136040.2, ENSG00000258743, KCNK10, SPATA7, EML5, FOXN3-AS2, TTC7B-AS2, ENSG00000287663, GPR68, CCDC88C, CCDC88C-DT, ENSG00000279286, CPSF2, SLC24A4, LGMN, CHGA, ITPK1, LYSET, MOAP1, ENSG00000259066, PRIMA1, PPP4R4, GSC,
ENSG00000285205, SYNE3-AS1, TUNAR, BDKRB2, ENSG00000258691, ENSG00000235785, AL110504.1, ENSG00000258504, AL157871.6, RN7SL523P, AL355836.2, ENSG00000258404, LINC00239, MIR4309, EXOC3L4, AL132712.1, AL583722.4, ADSS1, AL583722.2, PLD4, AHNAK2, CLBA1, MTA1, MTA1-DT, IGHV4-30-2,
NIPA1, GOLGA6L7, LCIIAR, AC022613.2, OTUD7A, EMC4, MEIS2, AC078909.1, ENSG00000288808, FSIP1, LOC105370941, SRP14, SRP14-DT, ENSG00000259409, RPLP0P10, AC013356.3, GCHFR, C15orf62, NDUFAF1, TYRO3, EHD4-AS1, ENSG00000260282, TTBK2, UBR1, PDIA3,
CATSPER2P1, MFAP1, FRMD5, SPG11, AFG2B, ENSG00000179362, SEMA6D, SLC12A1, MYEF2, CTXN2, FBN1, FBN1-DT, SHC4, COPS2, ENSG00000259467, MIR4716, GABPB1, ENSG00000244879, GABPB1-IT1, SPPL2A, AC020891.1, ATOSA, ENSG00000287500, RAB27A, AC018926.2,
NEDD4, RFX7, ZNF280D, POLR2M, AC009654.1, VPS13C, ENSG00000259251, CA12, AC007950.2, SNX22, ZNF609, OAZ2, RASL12, HACD3, ENSG00000245750, ENSG00000259215, AC026583.1, AC009434.1, AC064799.2, INSYN1, LOC124903523, STRA6, AC090826.2, SEMA7A, SCAMP2,
TRCG1P, CSPG4, NRG4, RCN2, ENSG00000290664, ADAMTS7P3, SKIC8, AC090607.5, CHRNA3, CTSH, FAH, ENSG00000277782, ENSG00000259315, ENSG00000279758, WHAMM, TM6SF1, AC024270.5, ENSG00000285667, ENSG00000286505, MRPS11, MRPL46, ISG20, ENSG00000279708, WDR93, PEX11A,
ANPEP, ARPIN, ARPIN-AP3S2, IDH2, ENSG00000259685, BLM, CRTC3-AS1, FES, MAN2A2, VPS33B, VPS33B-DT, AC068831.6, ENSG00000284946, SV2B, AC127520.1, SLCO3A1, ENSG00000289200, ENSG00000258754, NOP35P1, LETR1, ENSG00000251209, LINC02351, SYNM, ENSG00000259475, ENSG00000259228,
ENSG00000259341, ADAMTS17, ALDH1A3, LRRK1, AC090164.2, AC090164.3, HBA1, ENSG00000290010, HBQ1, LUC7L, NME4, AL023881.1, PIGQ, NHLRC4, MCRIP2, ENSG00000279441, Z92544.2, FBXL16, ENSG00000279255, HAGHL, CCDC78, SSTR5, SSTR5-AS1, TPSD1, CLCN7,
MEIOB, SNORA10, SNORA64, NOXO1, NPW, MIR1225, PKD1-AS1, BRICD5, AC106820.6, TBC1D24, AC106820.4, AMDHD2, SNORA3C, GREP1, AC004233.1, AC004233.2, CLDN9, LOC100128770, ZNF213, CREBBP, TRIDDENT, LOC105371062, ENSG00000275515, MGRN1, NUDT16L1,
UBN1, GLYR1, METTL22, ENSG00000260764, NUBP1, ENSG00000289073, CLEC16A, PRM3, LOC124900380, ENSG00000262703, NPIPB2, ENSG00000260488, PARN, ENSG00000290391, PKD1P6, AC126763.1, MIR3180-4, BMERB1, MYH11, ENSG00000279410, RPS15A, SYT17, ENSG00000280265, TMC5, AC130456.4,
CCP110, PDZD9, AC009034.1, LCMT1, LCMT1-AS1, KATNIP, GTF3C1, LOC124900376, ENSG00000260908, LOC101928215, LOC101928188, KCTD13, ENSG00000247735, ENSG00000273724, SNORA80C, RNU6-416P, ENSG00000260899, TMEM265, ENSG00000280211, ENSG00000280160, PYCARD, PYCARD-AS1, PYDC1, ITGAD, LOC100421259,
PHKB, ITFG1, LONP2, CBLN1, SYNAGE, NKD1, AC018553.2, AC018553.1, ENSG00000261439, SLC12A3, NLRC5, POLR2C, ENSG00000288753, AC092118.2, LOC388282, SETD6, ENSG00000289004, SLC38A7, BEAN1, BEAN1-AS1, CKLF, CKLF-CMTM1, TRADD, FBXL8, FHOD1,
ZDHHC1, HSD11B2, AC009061.1, ENSG00000280214, ESRP2, SLC7A6, SLC7A6OS, PRMT7, AC126773.6, NQO1, NQO1-DT, EXOSC6, HYDIN, ENSG00000261348, CHST4, HCCAT5, PSMD7, PSMD7-DT, RFWD3, TMPOP2, LDHD, LINC01229, MAFTRR, CDYL2, ATMIN,
ENSG00000260213, CMIP, MLYCD, NECAB2, HSDL1, DNAAF1, ADAD2-AS1, WFDC1, ATP2C2, CRISPLD2, MIR1910, AC009154.2, C16orf95, C16orf95-DT, ENSG00000260498, CBFA2T3, ENSG00000205018, ENSG00000261226, ACSF3, SLC22A31, ZNF778, ZNF778-DT, RPL13, ENSG00000200084, DEF8,
CENPBD1P, AFG3L1P, AC133919.2, ENSG00000263017, NXN, ENSG00000235361, BHLHA9, AC099684.3, HIC1, MIR6776, ATP2A3, SPNS2, MYBBP1A, ENSG00000261863, ENSG00000280254, PSMB6, PLD2, RN7SL784P, SLC52A1, SLC16A11, ENSG00000262067, ASGR1, ACADVL, CLDN7, ACAP1,
PLSCR3, AC113189.1, SENP3, SNORA48, ATP1B2, ENSG00000214999, HES7, VAMP2, ENSG00000263620, KRABD2, AC135178.4, NTN1, LOC101928266, LOC124903931, ENSG00000279660, RPL9P2, ZNF286A, ENSG00000255104, ENSG00000227790, ENSG00000290377, ADORA2B, TRPV2, AC093484.2, SNORD49A, ENSG00000226478,
AC055811.3, AC087164.1, LLGL1, ENSG00000263934, EPN2, MIR1180, NATD1, KSR1, LYRM9, ENSG00000266202, TMEM97, POLDIP2, VMA12, ENSG00000258924, VTN, UNC119, RAB34, PHF12, SEZ6, ENSG00000263709, MYO18A, NUFIP2, ABHD15, AC023389.1, BLMH,
CPD, AC127024.2, ATAD5, ADAP2, ENSG00000264148, ENSG00000266865, LOC107984974, ENSG00000278977, MIR4724, AC003101.2, RHOT1, CDK5R1, MYO1D, MYO1D-DT, RFFL, MMP28, ENSG00000275688, CCL15, ENSG00000275613, AC006449.1, AC006449.2, PSMB3, MIR6779, FBXO47, STAC2,
ENSG00000265460, MED1, THRA, MSL1, WIPF2, SMARCE1, AC073508.3, AC125257.1, KLHL11, KAT2A, HCRT, STAT5A, STAT5B, ENSG00000289579, PSMC3IP, AC067852.5, TUBG2, AARSD1, NBR2, RNU2-4P, ENSG00000267166, AC007993.2, PYY, NAGS, ATXN7L3-AS1,
HIGD1B, KIF18B, ENSG00000267334, PLCD3, ACBD4, SPATA32, PLEKHM1, WNT9B, LRRC46, MRPL10, SP6, AC018521.7, PRR15L, ENSG00000289599, RNU6-1201P, AC091179.1, ENSG00000251461, PHOSPHO1, NGFR, AC006487.2, AC027801.1, SGCA, AC015909.3, RSAD1, CACNA1G,
CACNA1G-AS1, MIR8059, WFIKKN2, AC091062.1, COX11, STXBP4, HLF, DGKE, C17orf67, COIL, RNVU1-34, RAD51C, TEX14, IGBP1C, PPM1E, MIR4729, ENSG00000289926, RN7SL800P, MARCHF10, MARCHF10-DT, AC005828.4, AC005828.5, LIMD2, ICAM2, ENSG00000291117,
ENSG00000272400, CACNG4, PITPNC1, AC134407.1, ENSG00000267472, FAM20A, MAP2K6, LINC01028, ENSG00000265469, SSTR2, ENSG00000264860, AC125421.1, GRIN2C, OTOP3, HID1, ARMC7, AC022211.1, MIF4GD-DT, ENSG00000265342, SAP30BP-AS1, ENSG00000267426, EVPL, SRP68, FOXJ1, RNF157-AS1,
RPL7P49, RHBDF2, CYGB, AC016168.4, LOC105371899, ENSG00000280122, AC111182.2, LOC400622, TIMP2, C1QTNF1-AS1, RBFOX3, LINC01979, LOC124904072, ENSG00000185168, ENSG00000263154, BAHCC1, AC139149.1, FSCN2, PDE6G, ENSG00000262831, PCYT2, AC145207.1, MYADML2, AC145207.7, CD7,
TEX19, USP14, CLUL1, ENOSF1, YES1, AP000894.4, ENSG00000264150, NDC80, METTL4, EMILIN2, ENSG00000289061, LINC00668, RAB12, GACAT2, ENSG00000263627, RAB31, NAPG, AP005120.1, MPPE1, AP001269.4, LDLRAD4, MIR4526, GREB1L, SLC35D4, RPS10P27,
ENSG00000264345, AQP4-AS1, AC104985.1, GALNT1, LINC01902, PIK3C3, HAUS1, ARK2N, PIAS2, SMAD7, ACAA2, SCARNA17, ENSG00000252139, ENSG00000267322, MYO5B, CXXC1, WDR7, TXNL1, ATP8B1, MALT1, MALT1-AS1, TNFRSF11A, AC064801.1, RTTN, LOC105372180,
ZNF407, ZNF407-AS1, AC015819.1, ZNF236, ZNF236-DT, NFATC1, HSBP1L1, PARD6G, ENSG00000282339, ENSG00000282508, MIER2, AC004449.1, FGF22, MIR3187, ELANE, R3HDM4, WDR18, GRIN3B, TMEM259, RNU6-2, CNN2, NDUFS7, MBD3, UQCR11, ENSG00000267059,
ENSG00000267125, ABHD17A, CSNK1G2-AS1, BTBD2, JSRP1, AC005258.2, AC092068.1, MIR7850, GNG7, GNA11, AC005262.2, NFIC, DOHH, ENSG00000267436, AC005954.2, APBA3, MRPL54, ZFR2, SHD, FSD1, ENSG00000290068, PTPRS, NDUFA11, VMAC, ENSG00000267314,
ENSG00000267740, RFX2-AS1, AC008760.2, ZNF557, MBD3L3, ZNF358, XAB2, PET100, ENSG00000268400, AC010336.3, PRR36, ELAVL1, ENSG00000289255, CERS4, ENSG00000267986, ENSG00000267332, P2RY11, AC011511.3, LSM2P1, SLC44A2, ENSG00000267082, PLPPR2, EPOR, RGL3, ZNF833P,
ZNF44, ZNF563, ZNF442, ZNF709, ENSG00000269755, ENSG00000230310, ZNF791, ZNF490, ENSG00000269242, BEST2, AC018761.2, RTBDN, ENSG00000279044, LYL1, ENSG00000267512, C19orf53, AC008686.1, PODNL1, NOTCH3, LOC124904643, CYP4F12, CIB3, SLC35E1, LOC105372295, AC010319.5,
UNC13A, B3GNT3, RPL18A, ENSG00000273654, MAST3, IQCN, PGPEP1, FKBP8, REX1BD, TMEM59L, RN7SL155P, LPAR2, GMIP, ZNF14, ZNF708, ZNF100, AC011474.2, ZNF536, ZNF507, NUDT19, ENSG00000267725, AC008738.6, CHST8, ENSG00000277013, ENSG00000289539,
LSM14A, GPI, ZNF302, SCGB2B2, ENSG00000279329, ZNF599, ZNF30, ENSG00000270876, ZNF792, FXYD3, USF2, ENSG00000288942, GAPDHS, HAUS5, HAUS5-DT, ENSG00000226510, AC002398.2, ENSG00000267786, ZFP14, ZNF461, ZNF585A, ZNF383, LINC01535, ZNF527, ZNF540,
ZNF571, ZNF607, ENSG00000267552, MAP4K1, EIF3K, LGALS4, ECH1, CCER2, ENSG00000288919, ZFP36, FBL, MAP3K10, TTC9B, CCNP, AC118344.1, EXOSC5, BCKDHA, PCAT19, CEACAM21, ERFL, ENSG00000213904, LYPD3, CADM4, KCNN4, ZNF223,
ENSG00000252200, CEACAM16-AS1, BCL3, MIR8085, TRAPPC6A, BLOC1S3, POLR1G, GPR4, GIPR, NANOS2, NOVA2, IGFL4, LOC93429, PNMA8A, PTGIR, PRKD2, STRN4, FKRP, NPAS1, NOP53, AC011466.3, CARD8, CARD8-AS1, ZNF114, ENSG00000268186,
AC026803.1, DHDH, AC026803.2, FTL, LHB, ENSG00000267685, HRC, PTH2, MIR150, ADM5, VRK3, ZNF473, IZUMO2, MYH14, ENSG00000142539, MYBPC2, ENSG00000289950, SHANK1, AC010325.2, KLK8, AC011473.2, ETFB, ZNF701, ZNF320, ZNF888,
ENSG00000269646, ZNF321P, ZNF816, ZNF816-ZNF321P, ZNF765, PRKCG, OSCAR, LENG1, ENSG00000235681, CDC42EP5, ENSG00000267110, ENSG00000279063, ZNF865, U2AF2, LINC01864, ZNF264, ZNF549, ZNF530, ZNF134, ZNF417, ENSG00000269476, ZNF606, ZNF606-AS1, ZNF274, RPS5,
MIR4754, MZF1, ADI1, LOC124907725, MBOAT2, ENSG00000290023, GRHL1, AC104794.3, ATP6V1C2, GREB1, MIR4429, AC012456.2, DDX1, CYRIA, OSR1, TTC32, ENSG00000271991, WDR35, WDR35-DT, MATN3, AC012065.1, GDF7, KLHL29, WDCP, PFN4,
ITSN2, ENSG00000286707, SLC35F6, CENPA, TMEM214, LINC01460, AC074011.1, ENSG00000230118, GALNT14, CRIM1-DT, HEATR5B, GPATCH11, EIF2AK2, CEBPZOS, QPCT, ENSG00000235009, ENSG00000235586, ENSG00000232518, THUMPD2, KCNG3, LOC107985876, LRPPRC, ENSG00000288707, SLC3A1, ENSG00000276229,
ENSG00000277809, AC009236.1, EPAS1, AC073283.2, ENSG00000234690, GTF2A1L, ERLEC1, ENSG00000115239, CFAP36, PNPT1, CCDC85A, ENSG00000233723, ENSG00000271707, FAM161A, ENSG00000289247, CCT4, AC012368.1, AFTPH, ENSG00000260101, ETAA1, LINC01829, PPP3R1-AS1, AC016700.3, LINC01816, TGFA,
CYP26B1, RAB11FIP5, AC010913.1, DUSP11, DGUOK-AS1, MRPL53, LBX2, LBX2-AS1, EVA1A, C2orf68, ENSG00000203363, POLR1A, PTCD3, FOXI3, EIF2AK3-DT, ZNF2, ENSG00000289685, KCNIP3, FAHD2A, ANKRD36C, ENSG00000291176, ADRA2B, AC021188.1, NEURL3, LMAN2L,
SEMA4C, INPP4A, UNC50, COA5, CHST10, IL1R1, SLC67A2, TMEM182, ENSG00000277527, AC011593.1, AC012360.2, TSLIG2, ENSG00000272994, FHL2, NCK2, SULT1C2P2, GCC2-AS1, MALL, ACOXL, CHCHD5, ACTR3-AS1, CFAP221, INHBB, GLI2, AC012508.1,
AC012508.2, LOC105373604, AC010976.1, MYO7B, WDR33, HS6ST1, AMER3, LOC124907890, ARHGEF4, ARHGEF4-AS1, ENSG00000284659, LINC03124, AC097532.2, AC097532.3, NCKAP5-AS2, RAB3GAP1, MCM6, ENSG00000228043, SPOPL, ENSG00000273537, ENSG00000277444, ENSG00000229143, KIF5C, AC105402.4, NMI,
GALNT13, LINC01876, PKP4, CCDC148, LINC02478, IFIH1, NOSTRIN, SPC25, SSB, LINC01124, SP5, MAP3K20, LINC01960, SP9, ENSG00000280414, CIRSR, SCRN3, ENSG00000289349, ZNF385B, MIR1258, CWC22, UBE2E3, ENSG00000236153, ITGA4, ZC3H15,
WDR75, ENSG00000288866, SLC40A1, ASNSD1, ASDURF, ENSG00000286165, INPP1, TMEFF2, GTF3C3, SF3B1, KCTD18, CASP10, CDK15, NOP58, AC016903.1, LOC105373845, ENSG00000277502, CMKLR2, PLEKHM3, CRYGEP, ENSG00000228111, MAP2, CPS1, ERBB4, MARCHF4,
TNS1, PLCD4, RNF25, STK36, WNT10A, LINC01494, MIR375, IHH, PTPRN, SPEG, SPEGNB, ENSG00000290000, EPHA4, SGPP2, SERPINE2, IRS1, AC010735.2, MIR5703, C2orf72, NMUR1, DIS3L2, CHRNG, AC114812.2, AC114814.1, AGAP1-IT1,
GBX2, GBX2-AS1, COPS8, COPS8-DT, ERFE, IFT54, AC016999.1, COPS9, AC124862.1, RNPEPL1, AGXT, GAL3ST2, ENSG00000215023, FAM240C, LINC03100, ENSG00000291147, CSNK2A1, SRXN1, FKBP1A, ENSG00000274322, MIR6869, PDYN-AS1, PCED1A, VPS16, LINC01730,
MAVS, PRNP, AL133396.2, AL121890.5, CRLS1, MCM8-AS1, TMX4, ENSG00000229766, ENSG00000182621, PLCB4, SNAP25, SNAP25-AS1, MIR6870, ISM1, TASP1, ESF1, NDUFAF5, FLRT3, ENSG00000273998, RBBP9, CFAP61, CRNKL1, AL049648.1, ENSG00000280229, KIZ,
ENSG00000289431, NAPB, PYGB, AL121772.3, LOC107985433, REM1, DEFB124, MIR3193, TPX2, ENSG00000289492, XKR7, PXMP4, NCOA6, MMP24, AL035420.3, ENSG00000231470, VSTM2L, TGM2, SNHG17, ARHGAP40, TOP1, FITM2, PKIG, ADA, AL118522.1,
ENSG00000233352, SLPI, AL021578.1, PIGT, TNNC2, SNX21, CD40, ZMYND8, ENSG00000289895, ENSG00000237423, AL035106.1, ARFGEF2, DDX27, KCNB1, SPATA2, LINC01271, ENSG00000231715, ADNP, ADNP-AS1, DPM1, MOCS3, KCNG1, MIR3194, ENSG00000287886, AL157414.1,
VAPB, APCDD1L-DT, CTSZ, PRELID3B, PHACTR3, LAMA5, MIR1-1HG, ENSG00000174403, AL357033.3, MRGBP, ENSG00000233838, ENSG00000236527, AL117379.1, EEF1A2, RTEL1, ENSG00000229299, ZBTB46, UCKL1-AS1, ZNF512B, SOX18, OPRL1, RGS19, AL121581.2, LOC102724023, LOC105377134,
ENSG00000234159, AP001172.2, RN7SL163P, APP, APP-DT, ENSG00000156273, ENSG00000236612, CFAP298, CFAP298-TCP10L, IFNAR2, IFNAR2-IL10RB, IFNGR2, TMEM50B, DONSON, ENSG00000237945, ATP5PO, LINC01426, CLDN14-AS1, ENSG00000289221, AP001432.1, MIR6508, RIPK4, ENSG00000289513, SLC37A1, LINC01668,
NDUFV3, RNU6-859P, TRAPPC10, DNMT3L, LOC124905068, KRTAP10-2, ITGB2, SLX9, LINC01547, AP001505.1, PICSAR, BX322557.2, ENSG00000288842, SLC19A1, AL133493.2, AP001476.3, LOC128092249, CECR3, AC007666.2, BID, GSC2, UFD1, CDC45, TBX1, MIR185,
ZDHHC8, LINC02891, AC007731.5, SCARF2, TMEM191C, SDF2L1, MIR130B, ENSG00000230821, ZNF280A, ENSG00000215478, ENSG00000218537, AL022323.3, ASPHD2, TPST2, ENSG00000231369, LINC01638, RASL10A, AC003681.1, RNU6-564P, AC004832.4, RPL13AP26, ENSG00000288153, MIR3200, AL008719.1, TIMP3,
LINC01399, HMGXB4, Z82244.2, HMOX1, MB, Z95114.2, APOL2, PVALB, Z82185.1, CSF2RB, KCTD17, C1QTNF6, SSTR3, SH3BP1, ENSG00000285304, GALR3, NPTXR, APOBEC3G, APOBEC3H, PDGFB, AL031590.1, SYNGR1, TMA7B, SACK1F, L3MBTL2,
CHADL, CSDC2, LOC105373044, ENSG00000184068, TNFRSF13C, SMIM45, SEPTIN3, RRP7A, RN7SKP80, RRP7BP, A4GALT, MPPED1, EFCAB6, EFCAB6-DT, SULT4A1, RTL6, PRR5, PRR5-ARHGAP8, ARHGAP8, PHF21B, MIRLET7A3, PPARA, GTSE1, GTSE1-DT, TRMU,
Z97192.1, BRD1, BX539320.1, IL17REL, CR559946.1, SBF1, ADM2, MIOX, TYMP, CIMAP1B, KLHDC7B, RPL23AP82, TRNT1, LMCD1, ENSG00000227110, EMC3, ENSG00000291224, ENSG00000272410, TSEN2, TMEM40, SNORA7A, ENSG00000223398, SH3BP5, EAF1, METTL6,
RN7SL4P, SATB1, ENSG00000265028, ENSG00000272554, OXSM, EOMES, RPS12P5, ACAA1, SCN5A, RPSA, ABHD5, ENSG00000271192, AC006058.3, AC006058.1, ENSG00000280435, ZNF445, TMEM42, MIR564, TMEM158, ENSG00000236409, RPS27P30, UQCRC1, MIR4793, NCKIPSD, ARIH2,
ARIH2OS, QARS1, IP6K1, SEMA3F, SEMA3F-AS1, MIR6872, ENSG00000235058, TNNC1, NT5DC2, STIMATE, STIMATE-MUSTN1, WNT5A, PRICKLE2, PRICKLE2-DT, ADAMTS9, SUCLG2, SUCLG2-DT, TMF1, SAMMSON, LOC105377155, ENSG00000270562, LINC00870, SHQ1, GXYLT2, PDZRN3,
ENSG00000241622, CHMP2B, EPHA3, EPHA6, LOC124909397, TPTE2P7, OR5H5P, COL8A1, ENSG00000289629, IFT57, AC117509.1, TMPRSS7, GTPBP8, AC074044.1, AC108693.2, GRAMD1C, TIGIT, ZBTB20-AS5, B4GALT4, TMEM39A, ADPRH, ENSG00000272967, COX17, SEMA5B, HACD2,
ENSG00000239523, ENSG00000288806, 7SK, ENSG00000280042, RNA5SP137, LOC124909426, KLF15, TXNRD3, ENSG00000288769, PODXL2, ENSG00000285600, ISY1, ISY1-RAB43, ENSG00000288996, H1-10, RPL32P3, PLXND1, TMCC1-DT, COL6A6, TMEM108, LOC102724019, SLC35G2, RBP1, PLSCR4, AC117394.2,
ENSG00000289885, ARHGEF26, ARHGEF26-AS1, DHX36, GFM1, SPTSSB, PDCD10, SERPINI1, AC007849.1, ACTRT3, AC078802.1, SEC62, FHL1P1, PHC3, LOC102724479, USP13, PEX5L, PEX5L-AS2, CCDC39-AS1, CCDC39, ENSG00000145075, LINC03184, SOX2, ENSG00000289435, ATP11B,
ENSG00000240063, DCUN1D1, ABCC5, EIF2B5, ENSG00000272721, AC131235.3, CAMK2N2, THPO, CHRD, AC112907.1, ENSG00000289971, BCL6, ENSG00000289331, ENSG00000290021, CCDC50, LINC02028, ENSG00000225742, CPN2, ATP13A3, ENSG00000233058, TMEM44, ENSG00000229334, AC046143.2, FAM43A, PPP1R2,
AC069213.1, MUC4, LOC107984010, ENSG00000289747, ENSG00000224614, LINC00885, ENSG00000289219, TM4SF19, ENSG00000273331, UBXN7-AS1, NCBP2, NCBP2AS2, MELTF-AS1, ENSG00000272989, SDHAP4, ABCA11P, ENSG00000289983, IDUA, FGFRL1, CTBP1-AS, MAEA, LETM1, POLN, HAUS3, ENSG00000290263,
LRPAP1, ENSG00000284727, ENSG00000290888, ENSG00000280310, STK32B, EVC2, CRMP1, ENSG00000287786, ENSG00000284847, MRFAP1L2, LINC02482, ENSG00000287331, PSAPL1, AFAP1, LOC389199, ABLIM2, ENSG00000290015, HTRA3, TRMT44, ENSG00000284648, RNA5SP155, ENSG00000289865, BOD1L1, MIR5091, ENSG00000283219,
MED28, MED28-DT, PACRGL, ADGRA3, DHX15, LGI2, ARAP2, ARAP2-AS1, TBC1D1, ENSG00000251635, FAM114A1, MIR574, RFC1, LIAS, RPL9, RHOH, PHOX2B, PHOX2B-AS1, ENSG00000249745, LINC00682, ENSG00000285454, SHISA3, KCTD8, COMMD8, LOC107986277,
SPATA18, ENSG00000283156, ENSG00000290817, IGFBP7, IGFBP7-AS1, AC111197.1, ENSG00000251529, COX18, CXCL1, ENSG00000250339, NAAA, SDAD1, AC034139.1, SHROOM3, AC112253.1, BMP3, PRKG2, SCD5, ENSG00000250546, WDFY3, WDFY3-AS2, HSD17B11, NUDT9, FAM13A, BMPR1B,
ENSG00000249599, UNC5C, ENSG00000271474, ADH5, LOC100507053, LAMTOR3, NFKB1, TBCK, HADH, CYP2U1-AS1, LEF1-AS1, RPL34, RPL34-DT, NEUROG2-AS1, AC106864.1, PRSS12, SYNPO2, TUBAP10, FAT4, SLC25A31, AC093591.2, PCDH10, PCDH10-DT, AC018680.1, AC112236.2,
ENSG00000290022, SCOC, ENSG00000196951, CLGN, PRMT9, MIR4799, ENSG00000287292, DCLK2, PRSS48, FHDC1, AC093599.1, PLRG1, MAP9, FNIP2, NPY1R, AC080188.1, ENSG00000289249, CLCN3, LINC02275, HAND2, HAND2-AS1, FBXO8, CEP44, AC108169.1, DCTD,
AC099343.2, ENSG00000286256, HELT, PDLIM3, FAT1, FRG1, FRG1-DT, ENSG00000260774, SLC9A3-OT1, ENSG00000225138, MIR4456, TPPP, ENSG00000289088, SLC6A19, TERT, ENSG00000279908, CFAP90, MTRR, FASTKD3, ENSG00000279075, AC012640.1, ROPN1L, ENSG00000250600, DAP, DAP-DT,
RETREG1-AS1, RNA5SP179, TAF11L11, RNU6-378P, EGFLAM, LIFR, LIFR-AS1, MIR3650, NIM1K, C5orf34, AC114956.1, PAIP1, PELO, ITGA1, PELO-AS1, ARL15, ENSG00000288957, ENSG00000249069, GPX8, MTREX, DHX29, MAP3K1, PDE4D, PDE4D-AS1, ERCC8,
NDUFAF2, SHISAL2B, ENSG00000229666, KGD4, CDK7, NDUFB9P1, MARVELD2, GTF2H2C, LOC340090, ENSG00000251604, ANKRA2, UTP15, ENSG00000249293, F2R, ENSG00000225407, RN7SL208P, AP3B1, JMY, SERINC5, ENSG00000288741, XRCC4, TMEM167A, HAPLN1, COX7C, MEF2C-AS2,
MEF2C-AS1, ARRDC3, AC093298.2, AC008517.1, RHOBTB3, GLRX, AC020900.1, LOC105379100, FAM174A, FAM174A-DT, NUDT12, PGGT1B, AC008494.3, PRR16, SNX2, PRDM6, PRDM6-AS1, ENSG00000248752, PHAX, MARCHF3, ISOC1, ENSG00000251680, HINT1, ACSL6-AS1, ACSL6,
ENSG00000231585, ENSG00000281938, SLC22A5, MIR3936HG, TCF7, PITX1-AS1, SLC25A48, ENSG00000274934, ENSG00000277524, BRD8, REEP2, ENSG00000232174, SLC23A1, CXXC5-AS1, ENSG00000254363, HBEGF, PCDHGA11, DIAPH1-AS1, FCHSD1, ENSG00000287726, YIPF5, KCTD16, DPYSL3, JAKMIP2, MIR145,
ARHGEF37, MIR378A, SLC6A7, SMIM3, GPX3, LINC01470, MFAP3, FAM114A2, SAP30L-AS1, MED7, RNU6-390P, AC025437.4, AC025437.5, LOC102546299, WWC1, RARS1, FBLL1, SPDL1, FGF18, LOC105377727, RPL26L1, RPL26L1-AS1, ENSG00000253785, ENSG00000251670, MIR4634,
SFXN1, ENSG00000270989, SIMC1, ARL10, SNCB, MIR4281, PFN3, ENSG00000246596, ENSG00000290968, AACSP1, ZNF354B, ENSG00000253617, RASGEF1C, SCGB3A1, FLT4, TRIM7, SNORD96A, SNORD95, AL357054.4, ENSG00000280916, SERPINB9, SERPINB6, NQO2, NQO2-AS1, SLC22A23,
TGILR, PPP1R3G, LOC105374901, ENSG00000288860, ENSG00000238221, ENSG00000183674, ENSG00000229401, NEDD9, LOC100130357, ENSG00000145979, ENSG00000289257, ENSG00000289863, AL512380.2, ENSG00000289368, ALDH5A1, RNU6-987P, H3C2, H2BC5, ENSG00000289117, H2AC7, ENSG00000282988, H4C5, ENSG00000290055, GUSBP2, H2BC12,
MIR3143, H2AC12, ZNF204P, LOC100131289, H2BC13, H2AC13, H2BC17, ZNF165, AL121944.1, AL358933.1, ZSCAN16-AS1, ZKSCAN4, ZSCAN26, ENSG00000276302, HLA-F-AS1, ENSG00000227758, ENSG00000273340, ENSG00000176998, HLA-V, HLA-A, ENSG00000227766, POLR1H, POLR1HASP, ENSG00000278773, HLA-L,
ENSG00000229068, POU5F1, ENSG00000228432, HLA-B, AL671883.3, ENSG00000244255, SKIC2, NELFE, ATF6B, MIR6833, PSMB8-AS1, PSMB8, LINC00336, IP6K3, ENSG00000220643, SCUBE3, DEF6, MIR5690, LHFPL5, PPIL1, ENSG00000204110, USP49, PEX6, PPP2R5D, PPP2R5D-DT,
RRP36, MRPS18A, AL109615.4, ENPP5, C6orf141, GSTA1, ELOVL5, PRIM2, LINC00680, LOC101927293, ENSG00000283352, ENSG00000262651, B3GAT2, OGFRL1, LINC00472, KCNQ5, ENSG00000285844, MTO1, MYO6, MEI4, ENSG00000218748, LCA5, AL391840.3, TTK, UBE3D,
PRSS35, RIPPLY2, AL139232.1, MRAP2, CEP162, NT5E, SRSF12, UBE2J1, LYRM2, MANEA, MANEA-DT, ENSG00000287397, POPDC3, METTL24, ENSG00000217041, Z99289.2, ENSG00000236347, LINC02541, ENSG00000289198, RWDD1, ENSG00000289304, RSPH4A, ZUP1, FAM184A, HSF2,
ENSG00000275339, SMPDL3A, CLVS2, AL591428.1, TRDN, NKAIN2, RNF217-AS1, HDDC2, L3MBTL3, CCN2, LINC01013, MOXD1, ENSG00000234567, LINC01010, PDE7B, NHSL1, LOC102723690, ENSG00000272446, VTA1, NMBR, ENSG00000229017, RNA5SP221, PHACTR2, RAB32, ENSG00000216906,
AL450344.3, RGS17, MTRES1P1, LOC115308161, FNDC1-AS1, LINC00602, ENSG00000146521, AL009178.3, ENSG00000237987, ENSG00000223485, AL354892.2, AL049612.1, DLL1, AC093627.3, AC147651.3, PDGFA, PDGFA-DT, ADAP1, COX19, CYP2W1, ZFAND2A, ZFAND2A-DT, ENSG00000205971, CHST12, LOC107986760,
SDK1-AS1, AP5Z1, RNU6-218P, CYTH3, KDELR2, ZNF853, ZNF12, CCZ1B, ENSG00000233108, AC007128.2, PHF14, VWDE, DGKB, HDAC9, TWIST1, AC003986.3, ENSG00000105889, NUP42, CCDC126, ENSG00000290106, HOXA2, AC004080.4, HOXA10-HOXA9, ENSG00000277966, ENSG00000278020,
PRR15, ENSG00000223813, ENSG00000225264, DPY19L2P3, MTURN, LOC105375216, GGCT, ADCYAP1R1, MIR550A2, MIR550B2, ENSG00000228770, ELMO1, AMPH, LOC100422519, ENSG00000233225, HECW1, AC005537.1, ENSG00000239556, MIR6838, DDX56, NACAD, SEPTIN7P2, ENSG00000291208, SEC61G, SEC61G-DT,
ENSG00000280890, ENSG00000275875, ZNF736, ZNF107, ERV3-1, ZNF92, CCT6P1, CCT6A2P, RABGEF1P1, TYW1B, MLXIPL, CLDN3, METTL27, LIMK1, AC211433.2, ENSG00000277072, ENSG00000289346, ENSG00000290833, CCL24, RHBDD2, UPK3B, SEMA3A, GRM3, ELAPOR2, CROT,
TP53TG1, ENSG00000273623, ENSG00000276185, ANKIB1, KRIT1, ENSG00000285953, ENSG00000289027, FAM133B, CDK6, BET1, PON2, CCZ1P1, ENSG00000284707, NPTX2, ENSG00000288889, TMEM130, TRRAP, ZSCAN25, TRIM4, LOC100128334, ZKSCAN1, ZNF3, COPS6, MIR4658, CASTOR3P,
ENSG00000289690, ENSG00000289691, EPO, MIR4285, ORAI2, ALKBH4, LRWD1, MIR5090, POLR2J, FAM185A, AC105052.5, DNAJC2, PSMC2, KMT2E, ENSG00000239569, RINT1, EFCAB10, CCDC71L, PRKAR2B, LAMB1, IMMP2L, SAMTOR, PPP1R3A, MDFIC, CAV2,
CAV2-DT, MET, MIR6132, CTTNBP2, LSM8, LRRC4, ENSG00000242588, ENSG00000273270, ATP6V1F, FLNC-AS1, ENSG00000242162, STRIP2, SMKR1, NRF1, AC078846.1, MIR96, LINC00513, CYREN, AC083862.3, NUP205, SLC13A4, AC015987.1, ATP6V0A4, KIAA1549, BRAF,
MRPS33, PRSS59P, MIR6892, TAS2R41, ENSG00000176510, RNY3, RNY1, GHET1, SSPOP, NOS3, CHPF2, AC099552.5, CNPY1, AC008060.2, AC006372.2, LINC01022, ERICH1, CLN8, CLN8-AS1, KBTBD11-OT1, AC018398.1, TNKS, MSRA, ENSG00000260093, AC034111.2,
MIR1322, LOC101929269, FDFT1, FGF20, SLC7A2, ENSG00000279271, ENSG00000280453, ENSG00000278886, SH2D4A, LPL, FHIP2B, BIN3, EGR3, RHOBTB2, ENTPD4, NEFM, AF106564.1, NEFL, ENSG00000287185, EPHX2, EXTL3, EXTL3-AS1, KIF13B, LEPROTL1, ENSG00000289334,
NRG1, AC124067.1, ADGRA2, BRF2, PLAT, POLB, ENSG00000254348, CEBPD, ENSG00000254274, FAM110B, UBXN2B, MTFR1, TCF24, PPP1R42, PREX2, SLCO5A1, SLCO5A1-AS1, TRPA1, TMEM70, RNU6-1213P, ZNF704, FABP12, ZFAND1, RBIS, WWP1,
WWP1-AS1, MMP16, ENSG00000253553, COX6B1P6, PIP4P2, SLC26A7, ENSG00000275386, NIPAL2, AP001330.1, ATP6V1C1, AP003550.1, AP000428.1, ENSG00000253434, UTP23, SNTB1, ENSG00000272502, HAS2, ZHX2, ENSG00000272384, AC016405.1, LOC124902013, AC068228.3, LOC105375750, LOC124902026, KCNQ3,
DNAAF11, PHF20L1, ENSG00000254197, ASTILCS, ENSG00000291308, NAPRT, ENSG00000279605, AC067930.1, ENSG00000254812, AC105219.2, GPT, KANK1, SLC1A1, AK3, AL353151.2, PTPRD, PTPRD-DT, MPDZ, AL162386.2, ENSG00000288876, NFIB-AS1, ZDHHC21, SLC24A2, AL158077.2, FOCAD-AS1,
MIR31HG, PLAA, LINGO2, NDUFB6, AQP7, LOC105376020, AQP3, NOL6, PTENP1, PTENP1-AS, PRSS3, RNU4ATAC11P, ENHO, CNTFR, DCTN3, ARHGEF39, HINT2, MELK, BX255923.1, ZNG1E, ENSG00000288771, PTAR1, KLF9, TRPM3, ANXA1,
TRPM6, PSAT1, LNCARSR, GKAP1, LOC124900638, CTSL, S1PR3, CKS2, ROR2, IARS1, ASPN, FGD3, NINJ1, WNK2, PHF2, BARX1, BARX1-DT, MIRLET7D, MIR23B, MIR3074, MIR27B, MIR24-1, ZNF782, TMOD1, GALNT12,
LOC124902229, MSANTD3, ALDOB, ENSG00000270982, PGAP4, ENSG00000270332, SMC2, CTNNAL1, EPB41L4B, SVEP1, GNG10, NDUFA8, MORN5, LHX6, RC3H2, RABGAP1, ENSG00000286718, STRBP, CRB2, LHX2-AS1, MIR181A2HG, OLFML2A, WDR38, SCAI, ENSG00000287782,
AL161731.1, ZBTB34, RALGPS1, AL162586.2, ENG, AK1, DNM1, PHYHD1, CRAT, AL391056.2, ENSG00000234789, PRRX2, FNBP1, ENSG00000236658, NUP214, ENSG00000291303, ADAMTSL2, FAM163B, RXRA, COL5A1, LOC124902301, CAMSAP1, ENSG00000238058, DKFZP434A062, MIR4673,
EGFL7, CCDC183, CCDC183-AS1, AJM1, TRAF2, MIR4479, LCN12, ENSG00000198454, CLIC3, MIR3621, STPG3, BX255925.1, ZMYND19, CSF2RA, ENSG00000169084, ZBED1, HCCS, HCCS-DT, MSL3, ENSG00000282840, PRPS2, OFD1, TRAPPC2, REPS2, MAP3K15,
SAT1, SAT1-DT, LOC127933115, PDK3, ENSG00000233928, AL591378.1, PRRG1, ENSG00000250349, XK, TSPAN7, MID1IP1, AF241728.2, AL592164.1, ENSG00000288856, RNU7-164P, ZNF674-AS1, ZNF674, PCSK1N, GRIPAP1, RNU4-52P, ENSG00000280116, ENSG00000279422, PLP2, CLCN5, TSPYL2,
HSD17B10, ENSG00000275387, USP51, LAS1L, PJA1, NALF2, KIF4A, PDZD11, DLG3-AS1, FOXO4, ERCC6L, PHKA1, FTX, ENSG00000277922, TBX22, RPS6KA6, TSPAN6, BTK, RPL36A, RPL36A-HNRNPH2, GLA, HNRNPH2, ARMCX3, AL035427.1, AL035427.2,
ENSG00000223546, TCEAL7, TCEAL4, PLP1, TBC1D8B, FRMPD3, ACSL4, ENSG00000289365, AL023877.1, PLS3-AS1, STEEP1, SNORA69, RNF113A, NDUFA1, MEMO1P4, APLN, RBMX2, FIRRE, HS6ST2, GPC3, ENSG00000232068, LINC00629, FHL1, LINC00632, ENSG00000241489,
MTMR1, ZNF185, ENSG00000063587, ENSG00000232725, PDZD4, ENSG00000184844, IRAK1, MIR718, MPP1, VBP1, TMLHE

Transcription factor: KLF5 (KLF transcription factor 5)
